Organism: Mus musculus (genes given as human orthologs)
Source: Harmonizome dataset MPO Gene-Phenotype Associations
Set type: phenotype
Association: gene-phenotype associations from phenotyping studies of knockout mice
Measurement: association by various assays depending on phenotype

Genes (61):
MAD2L1 HSPA5 PELO HSD17B12 SMAD4 MAX NBN CHORDC1 KLF5 GADD45GIP1 TOP3A MTOR RAD51 SBDS SMARCB1 GINS4 AHCTF1 DAB2 ZPR1 LIN9 SETDB1 SMARCA5 RPTOR FNTB TSG101
ZNF830 TAF10 PALB2 GINS1 EZH2 PRMT5 GATA6 ESPL1 SERPINB5 MCM4 ZNF24 GRB2 THAP11 CENPE COPS2 SALL4 TXN KAT8 COPS5 NCAPG2 TARDBP CDC73 PSMD4 PTPMT1 CHEK1
RECQL4 CDX2 PAXIP1 MIS18A CDC45 PRPF19 STAT3 TERF1 COPS8 POLD1 DDX11

Set: abnormal inner cell mass proliferation
any anomaly in the ability of the inner cell mass population to undergo rapid expansion by cell division (Mammalian Phenotype Ontology, MP_0004966)
Link: http://www.informatics.jax.org/searches/Phat.cgi?id=MP:0004966
